# Stem cell, Pluripotent stem cell, Glioblastoma

Organism: Homo sapiens
Source: CellMarker 2.0
Tissue: Pluripotent stem cell
Condition: Glioblastoma

Marker genes (2):
- SOX2 (SRY-box transcription factor 2): review (PMID 33432111)
- PROM1 (prominin 1): reported as CD133; review (PMID 33432111)

Cell Ontology: CL:0000034
Papers: The role of E4 ubiquitin ligases in the development and progression of glioblastoma. Cell death and differentiation 2021 (PMID 33432111)
